GO term: siderophore biosynthetic process
Species: Pseudomonas aeruginosa PAO1
Database: Gene Ontology annotations
Description: The chemical reactions and pathways resulting in the formation of siderophores, low molecular weight Fe(III)-chelating substances made by aerobic or facultatively anaerobic bacteria, especially when growing under iron deficient conditions. The complexes of Fe(3+)-siderophores have very high stability constants and are taken up by specific transport systems by microorganisms; the subsequent release of iron requires enzymatic action.
Identifier: GO:0019290
Synonyms: siderophore anabolism; siderophore biosynthesis; siderophore formation; siderophore synthesis
Parent terms: is a siderophore metabolic process; is a nonribosomal peptide biosynthetic process; is a secondary metabolite biosynthetic process
Child terms with annotated genes: pyoverdine biosynthetic process (22); catechol-containing siderophore biosynthetic process (5); pyochelin biosynthetic process (3)
Aspect: biological process
Evidence codes: IBA biological aspect of ancestor; IMP mutant phenotype

Genes annotated directly (5):
- fur (ferric uptake regulation protein): involved in, IMP PMID:8478325
- pchD (2,3-dihydroxybenzoate-AMP ligase): involved in, IBA
- PA2412 (hypothetical protein): involved in, IBA
- PA5174 (beta-ketoacyl synthase): involved in, IMP PMID:22753059
- PA2403 (hypothetical protein): involved in, IBA

Further genes annotated to more specific terms (27):
pcpS, pvdQ, pvdR, pchA, pvdL, pvdJ, pvdO, pvdE, PA4198, ccmC, pchB, pvdA, pvdD, pvdT, fpvA, pchC, ccmF, pvdG, pvdF, opmQ, pvdP, pvdN, PA2393, pvcC, pvdH,
PA1221, ambB
